# bone morphogenesis

Organism: Mus musculus
Source: miEAA, miRPathDB GO Biological process mature

microRNAs (2):
- mmu-miR-133b-3p
- mmu-miR-133a-3p
